Disease: Albinism, Oculocutaneous
Species: Homo sapiens
Database: DisGeNET, all sources
UMLS: C0078918
Class: Congenital Abnormality

Score 0.3 or more (7):
- TYR (tyrosinase)
- OCA2 (OCA2 melanosomal transmembrane protein)
- SLC45A2 (solute carrier family 45 member 2)
- HPS1 (HPS1 biogenesis of lysosomal organelles complex 3 subunit 1)
- TYRP1 (tyrosinase related protein 1)
- SLC24A5 (solute carrier family 24 member 5)
- MITF (melanocyte inducing transcription factor)

Score below 0.1, mostly text-mined (42):
- AP3B1 (adaptor related protein complex 3 subunit beta 1)
- MC1R (melanocortin 1 receptor)
- HPS6 (HPS6 biogenesis of lysosomal organelles complex 2 subunit 3)
- HPS4 (HPS4 biogenesis of lysosomal organelles complex 3 subunit 2)
- FGL1 (fibrinogen like 1)
- GPR143 (G protein-coupled receptor 143)
- TFF1 (trefoil factor 1)
- HERC2 (HECT and RLD domain containing E3 ubiquitin protein ligase 2)
- LYST (lysosomal trafficking regulator)
- RAB38 (RAB38, member RAS oncogene family)
- CRYBG1 (crystallin beta-gamma domain containing 1)
- ATP7B (ATPase copper transporting beta)
- BRCA1 (BRCA1 DNA repair associated)
- BRAF (B-Raf proto-oncogene, serine/threonine kinase)
- BRCA2 (BRCA2 DNA repair associated)
- CDK4 (cyclin dependent kinase 4)
- CDKN2A (cyclin dependent kinase inhibitor 2A)
- CSF3 (colony stimulating factor 3)
- CTLA4 (cytotoxic T-lymphocyte associated protein 4)
- ERG (ETS transcription factor ERG)
- GABRA5 (gamma-aminobutyric acid type A receptor subunit alpha5)
- GABRB3 (gamma-aminobutyric acid type A receptor subunit beta3)
- IGF1R (insulin like growth factor 1 receptor)
- KIT (KIT proto-oncogene, receptor tyrosine kinase)
- MGMT (O-6-methylguanine-DNA methyltransferase)
- NRAS (NRAS proto-oncogene, GTPase)
- PIK3CA (phosphatidylinositol-4,5-bisphosphate 3-kinase catalytic subunit alpha)
- PLXNA2 (plexin A2)
- PTEN (phosphatase and tensin homolog)
- RMRP (RNA component of mitochondrial RNA processing endoribonuclease)
- PMEL (premelanosome protein)
- NR2F2 (nuclear receptor subfamily 2 group F member 2)
- AP3D1 (adaptor related protein complex 3 subunit delta 1)
- AURKB (aurora kinase B)
- POT1 (protection of telomeres 1)
- DTNBP1 (dystrobrevin binding protein 1)
- G6PC3 (glucose-6-phosphatase catalytic subunit 3)
- SLC24A4 (solute carrier family 24 member 4)
- HT (Hashimoto thyroiditis)
- VPS13B (vacuolar protein sorting 13 homolog B)
- GOLGA6L2 (golgin A6 family like 2)
- OCA5 (oculocutaneous albinism 5 (autosomal recessive))
